GO term: cerebellar granular layer development
Species: Homo sapiens
Database: Gene Ontology annotations
Description: The process whose specific outcome is the progression of the cerebellar granule layer over time, from its formation to the mature structure. The granular layer is the innermost layer of the cerebellar cortex. This layer contains densely packed small neurons, mostly granule cells. Some Golgi cells are found at the outer border. Granule neurons send parallel fibers to the upper molecular layer, where they synapse with Purkinje cell dendrites. Mossy fibers from the pontine nuclei in the white matter synapse with granule cell axons, Golgi cell axons and unipolar brush interneuron axons at cerebellar glomeruli in the granule cell layer.
Identifier: GO:0021681
Parent terms: is a animal gross anatomical part developmental process; part of cerebellar cortex development
Child terms with annotated genes: cerebellar granular layer morphogenesis (7); cerebellar granular layer maturation (1)
Aspect: biological process
Evidence codes: IEA electronic annotation; ISS sequence or structural similarity

Genes annotated directly (3):
- MDK (midkine): involved in, IEA
- TTBK2 (tau tubulin kinase 2): involved in, IEA; ISS PMID:26323690
- FAIM2 (Fas apoptotic inhibitory molecule 2): involved in, ISS; IEA

Further genes annotated to more specific terms (8):
- CBLN1 (cerebellin 1 precursor)
- CEND1 (cell cycle exit and neuronal differentiation 1)
- GRID2 (glutamate ionotropic receptor delta type subunit 2)
- KIF14 (kinesin family member 14)
- KNDC1 (kinase non-catalytic C-lobe domain containing 1)
- NRXN1 (neurexin 1)
- OPHN1 (oligophrenin 1)
- PROX1 (prospero homeobox 1)
